Organism: Mus musculus
Source: Enrichr library MGI Mammalian Phenotype Level 4 2024
Set type: genes associated with a phenotype
Resource: http://www.informatics.jax.org/

Genes (14):
Fgfr3, Dlx5, Dkk1, Foxc2, Prkra, Psip1, Rps6ka3, Bmper, Tgfb2, Chuk, Pign, Bmp1, Mnt, Msx2

Gene list: Small Interparietal Bone MP:0004384
